Organism: Gallus gallus
Source: Gene Ontology annotations
Aspect: biological process
Evidence codes: IEA electronic annotation

Genes annotated directly (1):
- NRP2 (neuropilin 2): involved in, IEA

GO term: sympathetic neuron projection guidance
The process in which the migration of a sympathetic neuron projection is directed to a specific target site in response to a combination of attractive and repulsive cues.
Identifier: GO:0097491
Synonyms: sympathetic neuron process guidance; sympathetic neuron protrusion guidance; sympathetic neuronal cell projection guidance
Parent terms: is a neuron projection guidance
